ZNF680 (zinc finger protein 680)
Homo sapiens, ChEA3 tissue library, adipose

Content: genes co-expressed with the factor in samples of this tissue

Co-expressed genes (300):
ZBTB44 SENP6 ZDHHC21 TBL1XR1 ZNF441 ATF2 FOXN2 MBTD1 PCMTD1 PGGT1B ANGEL2 ZNF84 MAP3K2 KATNBL1 BTBD8 PKN2 DNAJB14 DCUN1D4 N4BP2L2 ARPP19 ABCA5 MFSD8 ALG10B ATE1 ARL5A
CEP162 THUMPD1 SLC35A3 ZNF24 GCFC2 KLHL24 TMEM106B BNIP2 KANSL1L ZNF224 PIKFYVE FHIP2A MIS18BP1 CASD1 SCAF11 BRWD1 NR2C1 RAB33B SEPSECS ZNF736 SGK3 AGBL3 CYP2R1 TENT2 PPM1A
CEP120 ABCA10 MKLN1 G2E3 ZDHHC17 CCDC39 ZNF107 TMEM161B KRR1 OXR1 ZNF615 CBR4 ZMYM6 TASOR CEP44 POLI MON2 ZNF235 AGTPBP1 HYCC2 POLK ZNF776 RMND5A ZC3H11A ZNF181
RNF138 CUL5 METTL14 RBM26 RAB30 TMEM168 DPP8 UBR3 ATOSA PPP4R3B TBC1D12 KRIT1 RNF180 ZBTB1 CCNT2 CRBN CEPT1 WWP1 TRMT13 CEP57 FBXO3 PEX1 CREBRF ATG14 RCOR3
CLASP2 EPS15 ODR4 SWT1 CD164 DDX59 ZBTB41 STX7 SREK1IP1 CCDC50 ZNF25 RELCH ARB2A RB1CC1 PDS5A DCP2 RNF19A DENND1B FPGT-TNNI3K PIK3CA MAPK8 RBMS3 SPATA7 MDFIC ZNF33A
ZNF138 HCFC2 ZNRF2 ZNF117 FCHO2 SNRNP48 PAXBP1 RNASEL TTC33 ZNF626 ARHGAP12 TTC14 KLHDC1 CEP126 PTAR1 ZNF451 UFL1 ZNF75D ZNF354C ETNK1 MYSM1 FPGT RASA2 LMBRD2 MYNN
DRC9 SESTD1 CTPS2 USP45 PTBP2 NAA16 EXOC5 FBXL3 BBIP1 RP11-632K20.7 ZHX1 CD46 DLG1 ZNF326 ZNF676 TAF9B CCDC186 PUS10 USPL1 ZNF280D PTPN4 YTHDC2 SENP7 COBLL1 APPBP2
RBAK THOC1 ZNF655 GHR C9orf72 PDE6C CCDC14 CTD-2245F17.3 ELK4 ZNF292 ANAPC4 ZNF780B SLC25A36 ABHD13 NAPEPLD RNF217 XRN1 ITCH SERINC1 ARHGAP29 NBN MARCHF7 ATL3 ZMYM1 NHLRC3
OTUD6B DZIP3 REV1 INTS2 AKAP11 PRKAR1A ATG2B SH3YL1 CD2AP HIPK3 FRA10AC1 ZNF780A ZFYVE16 CERT1 SMAD4 FANCL LVRN TENM1 SHLD2 MAN1A1 KLHL28 CTDSPL2 SOCS4 PPWD1 ATP6V1C1
CGGBP1 SLC25A40 APPL1 RNF170 GPR155 ZBTB10 AFTPH UCHL5 TTC21B ZNF148 ABCA11P CARF FBXW7 RGPD6 RIF1 ZMAT1 TRIM33 RNF146 ASPA NR3C1 GABPA GXYLT1 STAM2 TRAPPC6B CAPN7
FBXO38 CILK1 NAB1 FNIP1 CPNE3 LRRC40 SELENOP PJA2 STAU2 FAR1 VPS13A PPP4R1L GPBP1L1 ZMYM5 PMS1 OGA PTPN11 FIGN KDM7A PIK3CB TBC1D15 PLEKHF2 PPP6R3 ZRANB2 ZNF770
HBP1 LPGAT1 ZNF12 BTAF1 CPSF6 DOCK11 PTGR3 MARCHF1 SNTB2 SECISBP2L WASHC4 OGFRL1 DNAJC24 ASPH ITSN2 DOP1A LIG4 DNM3 CPED1 EFCAB13 APOL6 ZBTB11 RP11-313J2.1 SH3GLB1 EPM2AIP1
